Organism: Aspergillus nidulans FGSC A4
Source: Gene Ontology annotations
Aspect: cellular component
Evidence codes: IBA biological aspect of ancestor

Genes annotated directly (1):
- tor (phosphatidylinositol kinase-related protein kinase torA): part of, IBA

Further genes annotated to more specific terms (7):
ANIA_06304, ANIA_10756, ANIA_10853, ANIA_01335, ANIA_08282, ANIA_02070, ANIA_04639

GO term: TOR complex
A protein complex that contains at least TOR (target of rapamycin) in complex with other signaling components. Mediates the phosphorylation and activation of downstream signaling components including PKB (AKT) or S6K.
Identifier: GO:0038201
Synonyms: target of rapamycin complex; TOR signaling complex
Parent terms: is a intracellular protein-containing complex
Child terms with annotated genes: TORC1 complex (4); TORC2 complex (5)
